Organism: Canis lupus familiaris
Source: miRDB v6.0
Method: targets predicted by MirTarget, scored from 50 to 100; a score above 80 is most likely real

Predicted targets, score 80 to 90 (49):
- UBXN8 (UBX domain protein 8)
- PNPLA8 (patatin like phospholipase domain containing 8)
- HECTD1 (HECT domain E3 ubiquitin protein ligase 1)
- CCDC178 (coiled-coil domain containing 178)
- CTTNBP2NL (CTTNBP2 N-terminal like)
- SLC25A3 (solute carrier family 25 member 3)
- VAPA (VAMP associated protein A)
- ZNF605 (zinc finger protein 605)
- LOC111097775 (uncharacterized LOC111097775)
- PPM1L (protein phosphatase, Mg2+/Mn2+ dependent 1L)
- EIF4E (eukaryotic translation initiation factor 4E)
- ANKIB1 (ankyrin repeat and IBR domain containing 1)
- C10H2orf42 (chromosome 10 C2orf42 homolog)
- PTPN4 (protein tyrosine phosphatase non-receptor type 4)
- ZNF711 (zinc finger protein 711)
- WDR7 (WD repeat domain 7)
- UBE2Q1 (ubiquitin conjugating enzyme E2 Q1)
- SMNDC1 (survival motor neuron domain containing 1)
- SLF2 (SMC5-SMC6 complex localization factor 2)
- CDC27 (cell division cycle 27)
- WASHC4 (WASH complex subunit 4)
- UBASH3B (ubiquitin associated and SH3 domain containing B)
- RPS6KA6 (ribosomal protein S6 kinase A6)
- BICD2 (BICD cargo adaptor 2)
- GPM6A (glycoprotein M6A)
- PANK3 (pantothenate kinase 3)
- PRKACB (protein kinase cAMP-activated catalytic subunit beta)
- ROBO2 (roundabout guidance receptor 2)
- NR2C2 (nuclear receptor subfamily 2 group C member 2)
- AMD1 (adenosylmethionine decarboxylase 1)
- NFYB (nuclear transcription factor Y subunit beta)
- EGR2 (early growth response 2)
- RERE (arginine-glutamic acid dipeptide repeats)
- PIP4K2A (phosphatidylinositol-5-phosphate 4-kinase type 2 alpha)
- SUPT6H (SPT6 homolog, histone chaperone and transcription elongation factor)
- STARD3NL (STARD3 N-terminal like)
- RASGEF1A (RasGEF domain family member 1A)
- GCLC (glutamate-cysteine ligase catalytic subunit)
- TSHZ3 (teashirt zinc finger homeobox 3)
- ULK2 (unc-51 like autophagy activating kinase 2)
- SDCBP (syndecan binding protein)
- CSNK1G3 (casein kinase 1 gamma 3)
- GAB1 (GRB2 associated binding protein 1)
- SHOC2 (SHOC2 leucine rich repeat scaffold protein)
- GPR22 (G protein-coupled receptor 22)
- GPC4 (glypican 4)
- PRPF38B (pre-mRNA processing factor 38B)
- ATXN1 (ataxin 1)
- SCRN3 (secernin 3)

Predicted targets, score 90 to 100 (31):
ABCF2 C6H1orf52 CADM2 CAMSAP2 CDC14A CPEB2 CXXC4 ERC2 ETFRF1 GAPVD1 KIF20B LCA5 LPCAT2 MBNL2 MTCL2 PLEKHA2 PTK2B RAB3GAP1 RNF10 SEH1L SIRAL1 SNCA TBL1XR1 THG1L TIMM9
TRPS1 TSPAN33 USP42 WBP4 XPO7 ZEB1

Transcript models since retired from RefSeq, score 80 or more (154):
XM_855849, XM_538813, XM_005639981, XM_541002, XM_844926, XM_005622270, XM_014108480, XM_014111877, XM_014109735, XM_005629895, XM_014117425, XM_014117064, XM_005621729, XM_014111917, XM_014113910, XM_014116019, XM_005627706, XM_014108481, XM_005626454, XM_014109360, XM_014117591, XM_014119673, XM_005622920, XM_014108500, XM_014121602,
XM_014115049, XM_014122321, XM_014111879, XM_014109736, XM_005638758, XM_014113047, XM_014118591, XM_014112600, XM_014109406, XM_549449, XM_014117062, XM_005639941, XM_014111828, XM_005640221, XM_014117422, XM_547295, XM_005637629, XM_547396, XM_014122322, XM_014117438, XM_014108907, XM_014118592, XM_014119679, XM_005631768, XM_005639187,
XM_014121985, XM_005639442, XM_014112608, XM_014118936, XM_014110566, XM_014115135, XM_005622919, XM_014108908, XM_014108906, XM_005626452, XM_014121984, XM_014111882, XM_005627560, XM_005626144, XM_005638159, XM_014112604, XM_014112606, XM_005627725, XM_014110564, XM_014114131, XM_014122317, XM_014120713, XM_014110382, XM_014109405, XM_005621118,
XM_005628505, XM_005619576, XM_014122318, XM_003435222, XM_844554, XM_014112602, XM_014117392, XM_005622918, XM_005639186, XM_014117436, XM_014110541, XM_014121406, XM_014112601, XM_014116018, XM_005632461, XM_014116619, XM_014113048, XM_005630865, XM_005641542, XM_014106957, XM_014110600, XM_005622922, XM_005621117, XM_005639455, XM_532709,
XM_005639457, XM_005639456, XM_014117428, XM_014109733, XM_014119674, XM_014117060, XM_005637288, XM_014109734, XM_014109247, XM_863127, XM_014122316, XM_014119677, XM_014110563, XM_014107549, XM_014113152, XM_014114706, XM_005640935, XM_014121426, XM_005626455, XM_014112603, XM_005626459, XM_014115936, XM_014110380, XM_014113911, XM_005626457,
XM_014117435, XM_014111883, XM_005640222, XM_014117768, XM_005627562, XM_542667, XM_014111880, XM_014107776, XM_005625661, XM_014109248, XM_014110567, XM_014119676, XM_005626456, XM_014122319, XM_005627705, XM_005631906, XM_014111884, XM_848200, XM_005626192, XM_014117767, XM_014117433, XM_005628506, XM_849537, XM_005626458, XM_005622271,
XM_543764, XM_014111878, XM_005637286, XM_014112605

microRNA: cfa-miR-141
